# epithelial cell differentiation involved in prostate gland development (GO:0060742)

Organism: Mus musculus
Source: miEAA, GO Annotations indirect mature

microRNAs (20):
mmu-miR-680, mmu-miR-200a-3p, mmu-miR-203-5p, mmu-miR-324-3p, mmu-miR-344d-3p, mmu-miR-135a-2-3p, mmu-miR-410-3p, mmu-miR-690, mmu-miR-9-5p, mmu-miR-344e-3p, mmu-miR-495-3p, mmu-miR-1192, mmu-miR-374b-5p, mmu-miR-338-5p, mmu-miR-181a-5p, mmu-miR-434-3p, mmu-miR-1264-3p, mmu-miR-503-5p, mmu-miR-369-3p, mmu-miR-185-5p
